Disease: hypospadias
Species: Danio rerio
Database: Alliance of Genome Resources disease annotations
Description: A physical disorder characterized by an abnormally placed urethral opening on the underside of the penis or on the perineum.
Identifier: DOID:10892
Synonyms: familial hypospadias; hypospadia
Parent terms: is a physical disorder; is a penile disease; is a Urogenital Abnormalities
Child terms with annotated genes: Opitz GBBB syndrome (2); Guttmacher syndrome (2); scalp-ear-nipple syndrome (1)
Evidence codes: IEA electronic annotation

Associated genes (25):
- ar (androgen receptor): implicated via orthology, IEA based on AR (Hsa)
- cyp1a (cytochrome P450, family 1, subfamily A): implicated via orthology, IEA based on CYP1A1 (Hsa)
- esr2a (estrogen receptor 2a): implicated via orthology, IEA based on ESR2 (Hsa)
- esr2b (estrogen receptor 2b): implicated via orthology, IEA based on ESR2 (Hsa)
- fgf10a (fibroblast growth factor 10a): marker via orthology, IEA based on Fgf10 (Rno)
- fgf10b (fibroblast growth factor 10b): marker via orthology, IEA based on Fgf10 (Rno)
- fgf8a (fibroblast growth factor 8a): marker via orthology, IEA based on Fgf8 (Rno)
- fgf8b (fibroblast growth factor 8b): marker via orthology, IEA based on Fgf8 (Rno)
- fgfr2 (fibroblast growth factor receptor 2): marker via orthology, IEA based on Fgfr2 (Rno)
- fosaa (Fos proto-oncogene, AP-1 transcription factor subunit a): marker via orthology, IEA based on FOS (Hsa), Fos (Rno)
- fosab (Fos proto-oncogene, AP-1 transcription factor subunit b): marker via orthology, IEA based on FOS (Hsa), Fos (Rno)
- gli3 (GLI family zinc finger 3): marker via orthology, IEA based on Gli3 (Rno)
- gstm.1 (glutathione S-transferase mu, tandem duplicate 1): implicated via orthology, IEA based on GSTM1 (Hsa)
- gstm.2 (glutathione S-transferase mu tandem duplicate 2): implicated via orthology, IEA based on GSTM1 (Hsa)
- gstt1a (glutathione S-transferase theta 1a): implicated via orthology, IEA based on GSTT1 (Hsa)
- gstt1b (glutathione S-transferase theta 1b): implicated via orthology, IEA based on GSTT1 (Hsa)
- hoxa13a (homeobox A13a): marker via orthology, IEA based on Hoxa13 (Rno)
- hoxa13b (homeobox A13b): marker via orthology, IEA based on Hoxa13 (Rno)
- hoxd13a (homeobox D13a): marker via orthology, IEA based on Hoxd13 (Rno)
- hsd3b2 (hydroxy-delta-5-steroid dehydrogenase, 3 beta- and steroid delta-isomerase 2): implicated via orthology, IEA based on HSD3B2 (Hsa)
- smad3a (SMAD family member 3a): marker via orthology, IEA based on Smad3 (Rno)
- smad3b (SMAD family member 3b): marker via orthology, IEA based on Smad3 (Rno)
- srd5a2a (steroid-5-alpha-reductase, alpha polypeptide 2a): implicated via orthology, IEA based on SRD5A2 (Hsa)
- srd5a2b (steroid-5-alpha-reductase, alpha polypeptide 2b): implicated via orthology, IEA based on SRD5A2 (Hsa)
- zeb1b (zinc finger E-box binding homeobox 1b): marker via orthology, IEA based on Zeb1 (Rno)

Further genes annotated to more specific terms (3):
- kctd1 (potassium channel tetramerization domain containing 1)
- mid1 (midline 1)
- trim9 (tripartite motif containing 9)
